Transcription factor: POU4F3 (POU class 4 homeobox 3)
Species: Homo sapiens
Database: ChEA3 tissue library, endocrine glands
Content: genes co-expressed with the factor in samples of this tissue

Co-expressed genes (300):
GHC-602D8.2, REC114, TRHR, IQCJ, RP11-456P18.2, RP1-232L22__A.1, POU1F1, NUTM2E, RPL12P24, MRPS15P1, ATP6V0D1, AP5Z1, CCDC17, SLC23A1, PDC, MAP3K19, MARK2P17, GALR2, RP11-14I17.1, DPPA2P2, ATP6V1C1, FREY1, KRT18P4, SNX8, OR2L13,
OVGP1, CICP16, CLDN19, LINGO3, RP11-18B3.3, MEP1B, RP11-430G17.1, OGFOD1P1, ATF4, OR5AU1, MARK2P6, OR2L2, RP11-361M10.3, RP4-764D2.1, MARK3P3, WASHC2C, ADAM11, WDR26, MTCO1P4, CHRM4, RP11-1006G14.5, OSTM1, AP001331.1, RP11-365D23.2, LZTFL1,
AKAP17BP, FUT5, WASHC2A, RP1-102G20.2, TMEM95, SLC25A44, CLK3P2, ZFYVE26, RP11-382M14.1, HNRNPC, TAS2R9, KRT8P29, RP11-468O2.1, DLX2, RP3-391O22.3, RAB5CP2, MTND1P5, ST13P21, RP11-417N10.3, VDAC2P4, CD300LB, SAP18P3, APOBEC4, UBR5, KIDINS220,
KYAT1, FOXD4L6, LATS2, RP11-727F15.14, SIGLEC18P, SLC10A5P1, PEA15, GOLGA6D, KISS1, AFF4, MICU1, TSC1, RP11-723O4.3, TEX13D, SMARCE1P3, ATG14, PPP1R2P6, NPTN, WASHC5, HSPE1P22, LHX4, TET3, MAP7D2, CHM, SPATA25,
AC079112.1, WDR49, TAF2, MXD1, LY96, PGAM1P3, TCF24, UAP1L1, ATP6V0E1, AC005559.3, GLA, LAMP1, SDAD1P1, SLC12A6, ASH1L, PPT1, DVL2, RP11-1281K21.1, NHLH1, MCOLN1, TNFRSF10D, KLRC3, PPP1R15A, REM2, TFAP2E,
CEP162, POU2F1, RNF185, NUDT17, AMH, POU5F1P4, RP11-46A10.8, ZNF207, LGALS8, CTB-179I1.1, DCDC2C, PSMA2P1, KDM5C, TRPM7, GTF2H1, IMMP1LP3, SACK1G, ASS1P12, TRIM64EP, PRDX3P3, THOC6, ATP6V1H, CCDC83, TNKS2, PPRC1,
PUM1, GBA1, GS1-304P7.1, TPTE2, PABPN1L, UBTFL1, MIA, RNF114, GLMP, SNX32, GPR152, CYCSP55, EPHA6, TEX10, TMEM74, VPS41, FOXD3, ZNF79, NIPA2P4, RLF, PGBP, CALHM4, UBR4, PLD6, INTS2,
FBXO28, RB1CC1, NPM1P26, CDCP2, TINCR, UBXN7, RBM19, VN1R11P, CTB-60B18.10, OR11M1P, BTF3P6, TAS2R7, KHDC4, AOC2, GPR79P, SBNO1, CBARP, GOLT1A, RP11-45M22.4, SLC25A6P5, AC006355.3, FOXD4L1, SLC35G6, DIAPH3, LSMEM1,
DIP2B, TMBIM6, RP11-392O18.2, ZNF300, NEU1, CTD-2396E7.7, ZNF317, HEXB, AC006539.3, DUSP8, TAF5, FLCN, CLNS1AP1, GNAT1, OTP, NDUFAF4P4, BICD1P1, FNDC7, PAQR6, PRPS1P2, LYPD1, CTNS, CYP2T3P, RP11-309L24.4, OR10V2P,
WNT8B, TUFT1, C8orf88, CTB-179I1.2, MYSM1, RP1-102G20.4, CLIC4P2, ZBTB40, FAM209A, ADNP2, SLC22A6, CIAO2AP2, MTCO2P4, RP5-1065J22.4, TRIM60P19, ASXL2, GOLGA6A, CREBRF, SLC9A3P1, CTSA, TBC1D22B, SAMD8, TTC24, EIF5, APC2,
CD164, XRN1, RP11-779O18.2, RPL7P28, CTD-2410N18.5, MAP1LC3B, MRPS31P2, CTD-2552B11.3, RC3H2, NFKBIB, RRP8, RP11-320L11.2, MEX3C, RP11-767N6.2, GPC5, TEAD1, ZKSCAN8P2, ELK1, CCDC169-SOHLH2, ZFYVE1, DNA2, OR7E100P, GET3, TMEM38B, FNDC11,
SEC61A2, DOHH, OR9A4, SLC7A5P1, KRT18P9, SLC7A5P2, DDX6, AC004945.1, SRSF3, CNTF, ALKBH1, WNT16, SPATA31F1, ADCY10, RP11-339B21.8, CREB5, CTD-2033A16.2, FOXD4, CKAP2P1, NTF6A, GPR156, AP000350.6, SPATA2, PPM1AP1, HRH1
